GO term: histone kinase activity
Species: Caenorhabditis elegans
Database: Gene Ontology annotations
Description: Catalysis of the transfer of a phosphate group to a histone.
Identifier: GO:0035173
Parent terms: is a protein kinase activity; is a histone modifying activity
Child terms with annotated genes: histone H3 kinase activity (17)
Aspect: molecular function
Evidence codes: IBA biological aspect of ancestor; IEA electronic annotation

Genes annotated directly (3):
- hasp-1 (non-specific serine/threonine protein kinase): enables, IEA
- cdk-1 (Cyclin-dependent kinase 1): enables, IBA
- hasp-2 (non-specific serine/threonine protein kinase): enables, IEA

Further genes annotated to more specific terms (15):
F59E12.15 ZK177.2 air-2 Y43D4A.6 C55C3.8 Y73B6A.1 kin-33 kin-34 C06E4.5 txt-2 C04G2.10 C26E6.1 VY10G11R.1 Y48B6A.10 chk-1
